GO term: 9-cis-retinoic acid biosynthetic process
Species: Bos taurus
Database: Gene Ontology annotations
Description: The chemical reactions and pathways resulting in the formation of 9-cis-retinoic acid, a metabolically active vitamin A derivative.
Identifier: GO:0042904
Synonyms: 9-cis-retinoic acid anabolism; 9-cis-retinoic acid biosynthesis; 9-cis-retinoic acid formation; 9-cis-retinoic acid synthesis
Parent terms: is a retinoic acid biosynthetic process; is a 9-cis-retinoic acid metabolic process
Aspect: biological process
Evidence codes: IBA biological aspect of ancestor; IEA electronic annotation; ISS sequence or structural similarity

Genes annotated directly (4):
- DHRS9 (dehydrogenase/reductase 9): involved in, ISS; IBA; IEA
- ALDH1A3 (aldehyde dehydrogenase 1 family member A3): involved in, IBA
- ALDH1A2 (aldehyde dehydrogenase 1 family member A2): involved in, IBA
- ALDH1A1 (aldehyde dehydrogenase 1 family member A1): involved in, IBA
